Organism: Homo sapiens
Source: DIANA-TarBase v9 (part 2 of 3)

Targets supported by HITS-CLIP, continued:
ASPM, SEC14L1, SHCBP1, LONRF1, UGDH, DOP1A, PAK1, MAGT1, PLXNA1, CSRNP3, ZNF195, CD63, ATP2B1, SPOCK2, GAS2L3, ZIC4, ZNF613, ST6GALNAC5, ZSCAN21, GID4, ARAP3, PTPN12, SAP130, LYRM7, ST8SIA2,
PTCHD1, BABAM2, DHRS7B, PLCL1, ATIC, POLR2M, LEPR, NPTX2, GABRD, CHST12, LMBRD2, ANKRD27, SLC16A6, FUBP3, ENSG00000258529, PEX11B, ZNF274, SLAIN1, TRIM33, FGFR2, TBC1D14, CORO1C, ZNF449, CLEC18A, SCN1B,
LOC122539214, SAMM50, BMPR2, ZNF438, ZC3H11B, FIGNL2, NRAP, SLC26A6, AARS1, KCNT1, PCDHA1, HCN1, NAA25, CORO2B, SPAG1, DPM1, CHI3L2, TSC2, MOBP, PLXDC2, DLC1, ENSG00000289695, SLC16A9, POLE4, GSK3B,
GOLGA8A, ZNF619, PGR, TFAP2C, MYO9A, TRANK1, MDGA2, OGA, SLC30A6, HPS3, PLCB1, USP4, PGLS, SLC38A9, LSM14B, NLGN4Y, MRAS, WSB2, SLC9A8, SEMA5A, LRRC4, PCDH7, ATP7A, B3GALT6, DNAH17,
DACH1, RALGAPB, ENSG00000272897, MYCN, IFT81, CAMKK1, IFNAR2-IL10RB, USP49, PPP1R3C, EMC10, SPRED2, MEGF10, CYLD, SEC62, GPR137C, RAB2A, EP400, NNT, WWC2, TNXB, TMEM185A, NEFL, RPS18, HDAC1, ABCC4,
NFX1, TSLIG3B, SUPT6H, ARFRP1, MAP2K1, FABP1, ENSG00000287694, JAK2, TSLIG3A, VPS25, PELP1, TNR, TBC1D7, PIK3R4, ITPRIPL2, SMYD4, SMC6, NID1, PPP2R5E, RAB35, ENSG00000286235, EFCAB7, YY1AP1, CDS1, SLC9A7,
EPN2, ZZEF1, LRRFIP1, UBE2E1, FAM76B, ARHGAP11B, ZMYM2, AGRN, RPS10-NUDT3, MORC3, KIAA1549, RNF20, FOXO3, ZNF22, ATXN7L3, PLCE1, PPM1K, ZNF221, SHLD2, METTL5, ECPAS, SECISBP2L, TRNAU1AP, GRIA1, CEP290,
CLK3, TTYH1, ZNF322, ENSG00000272647, LRIG1, UBE2V1, DCDC2, SEC24D, WHAMM, NDUFV2, GNAL, BIRC5, TEF, PPP5C, KDM1A, CRTC3, SMCO4, FAF1, GJA1, KCTD10, KLHL5, ATP8B4, PLAAT3, ADARB2, BRWD3,
RPS3, C2CD2, H1-4, ATL3, RABGEF1, ADAMTS6, RAB9A, STX3, C14orf119, PAXBP1, KRT10, HLF, KCNK10, PPM1A, NTRK3, NUP214, RPH3A, ENSG00000288674, RPL12, HEATR1, RNPEP, CISD1, CNEP1R1, LHFPL2, HEATR3,
ZCCHC7, RBMS3, SQOR, DCAF8, WDPCP, ZNF852, CARMIL1, H4C12, ZNF736, SYT11, LNPK, GLT1D1, PARD3B, AMN1, TTC17, ZNF234, ZNF609, FBXO41, ZNF792, MGME1, MR1, LMAN1, EHD3, DDR2, ZBTB26,
EIF2AK3, GPATCH2, SLC5A6, DNMBP, TEDC1, SLC44A2, IFT80, PRPS2, MATN2, MBIP, ERMP1, PNISR, ZNF516, CHM, UBAP2, PPP1R21, CNOT6L, OSGIN2, UBE2D1, USP12, ITGB2, ENSG00000276302, ESPL1, FAABTP, RNF24,
ZSCAN25, PYCR2, TP53BP1, EED, MTMR3, MYB, PPP1R3E, MYOM1, RRAGA, TBC1D9B, ENSG00000282034, ZNF605, HIRA, ZNF626, KIAA0753, VXN, CBR1, PPP1R2, MTMR1, SLC1A4, EIF2A, FRK, MAP3K21, ENSG00000269693, PCDHGA1,
TMEM116, FAM131A, C5orf24, RDH14, RBM17, EPS15, ZCCHC18, BIRC2, MEF2C, ENSG00000258864, KLC1, IMP4, CHSY1, SLC6A6, ZMYND8, TMX2, UBAC1, NYAP2, NXPH1, SLC9B2, IKBKB, RAB33B, FMN1, DYNLT3, LDHA,
TMEM101, ENSG00000249209, STIM1, YEATS2, UCHL1, RILPL1, NXF1, SMN2, BBX, EIF4E, GABRB3, TUSC1, GTF2H3, TUBA1A, MAPK3, FAM20B, AGO1, CLIP4, AAMP, RCL1, KCNRG, MCHR2, CCDC142, GDF10, OGDH,
IPMK, C1orf50, HNRNPL, HILPDA, TMEM109, ZNF804A, ALDH1L2, NECTIN2, B4GALT6, SPTLC2, BRD7, TXNRD3, NT5DC1, FAH, ZNF160, BNIP2, PLEKHH1, BLTP1, CDC42BPA, KPNA6, TAF5L, NFRKB, DARS1, ZBTB20, KDM1B,
MCTP2, ADGRA2, DHRS4, RAB3C, CPLANE1, DOCK10, MRTFB, MTCH2, ELAVL3, SORL1, HNRNPK, C19orf47, DUSP19, GPR158, PCDH9, BCL11A, PHTF1, AGA, ZKSCAN5, UBE2E2, ITGA11, CBLB, VCAM1, CRYBG3, NEDD4,
AKTIP, CAPN5, LRRC32, LIN54, HPS5, EVI2A, GZF1, DNHD1, WDFY4, SERTAD1, MRRF, MGAT4A, TMEM175, SHC3, ARNT2, SEL1L, PKD1, CDH13, SNTG1, SLX4, DNER, JAM3, HDAC11, INTS2, PNPLA6,
POMP, ACVR1B, TF, ADAM9, DPAGT1, OSBPL1A, LRP1B, ZNF106, ALS2CL, CRY2, NADK, OPHN1, SP110, CWC15, DDX52, DOCK4, HDGFL3, ZNF502, MTHFD2, PCDHB16, ARAP2, RPP40, ATP6AP2, B4GALT4, ATG4C,
ZNF883, ZRANB3, COXFA4, KPNA3, LDLRAD4, LAMTOR3, FGFR1, C1orf53, GPR88, SEC31B, PPP2R3C, ETHE1, TIAL1, PCDHA10, PRTFDC1, FAT3, TRIOBP, GUCY1A2, ZNF367, PCDHGA5, CELF3, PJA1, GSAP, DPYSL5, ZNF623,
ERCC1, SV2A, SPRYD7, FBXL7, S100PBP, TBC1D1, ZFY, PAIP2, SLC35D1, TMEM63A, R3HDM2, PEG10, SIGLEC9, IPCEF1, UAP1, PUS7, SLC49A4, SAV1, CDK19, AURKA, MORC4, TNPO2, ACSL6, ZNF583, ALDH1L1,
NBR1, KIF5A, PRKAA2, DDX51, TRAPPC8, B3GALNT1, HRK, SLC25A10, HEXIM2, SUSD1, ADCY1, SCN3A, PXN, TNFSF9, SEC23A, ASPA, SRP72, NEK9, ZBTB9, PHF13, WASF2, FAM177A1, WDR7, FOXN3, DIS3L,
NMD3, COQ5, NDC80, DNAJC30, NAV1, LANCL2, SIPA1L2, TTC39B, BBLN, FBLL1, SKIC8, RPL19, HPCAL4, UBQLN2, AARSD1, ENSG00000259529, TBC1D32, SOD2, FAM114A1, TSPAN1, TRAPPC11, BHLHE41, ENSG00000288000, EXOC1, SMC5,
TTC21B, RWDD4, MAPRE1, HERC4, CTHRC1, CNTN1, RTL10, YAP1, HIF1AN, BNIP3, TACSTD2, TDRD9, SARNP, TMEM164, MAP3K9, INPP4B, RPL11, ACSL5, MSH2, SMAD7, ANGPTL4, DENND11, ITSN2, CASKIN1, QKI,
ZNF329, ZNF276, SPATA13, ALG8, RCAN2, UTRN, EMILIN3, DDX50, TP63, PDE3B, MSL1, CSGALNACT1, DNAJC8, AGPAT4, UBQLN1, ZNF428, BLOC1S2, HMGCS1, TMX2-CTNND1, SCRG1, PFKP, ZNF528, ZNF302, ABHD14A-ACY1, ADGRF5,
SRRD, STEAP4, NAGLU, EHF, SRSF2, GGPS1, CSNK2B, VPS50, DCUN1D3, UPF2, AHCYL1, TRAF5, RAD51AP1, CDC5L, ADCK1, SCAI, POGK, MCM8, ARHGEF38, MAT1A, PCBD1, ZSCAN12, ADGRF1, PTGS2, CSK,
ACTR10, ZBTB16, PHTF2, FAM222B, SLC2A13, MFSD6, CIC, DNAJC27, MTR, EXOC6B, HOOK3, STRIP2, SUPT16H, BIVM-ERCC5, ZNF875, MTMR7, LYSMD2, INTS6L, SLC25A28, BORCS5, NUP205, ASS1, SLITRK5, DDX17, SMCHD1,
ENSG00000268790, RAB14, RCN1, PCDHGA8, STON2, TM6SF1, SCG5, PRMT9, VDAC3, STK38, PXDN, PDE8A, STXBP1, THSD4, C5, SYNE2, LINGO2, ODF2L, MEPE, ZNF716, ELK3, ANK3, PCDHA7, ENSG00000273167, TDRD7,
TCP1, RBPMS2, SNX30, GNG7, TAF6L, ZNF445, CNTN3, GOLPH3, ZNF17, WDFY3, ENSG00000289697, ASNSD1, TEAD4, GALNT3, DPH5, ERBB3, STING1, PLD6, RIC1, PIK3C3, FGFR1OP2, MCF2L, ZNF841, ENSG00000289724, PITRM1,
EMP1, KIF5C, NPEPL1, SLC41A3, ENSG00000273088, SGO2, ARHGEF28, TP53BP2, TENM2, MAP1LC3A, ALDH18A1, ABCA1, MAP1A, LYPLA1, HLA-A, NEXMIF, TAF11, CIMAP1C, PTBP2, SRFBP1, MFN1, SLC25A13, ENTPD7, N4BP2L1, KRABD3,
ZNF48, EHMT1, KHDRBS2, MRE11, TCAF1, PLEKHM1, TIAM2, EFR3B, ZNF57, STK17B, MIS18BP1, TTC28, NOTCH3, OCLN, DNAL1, CHIC1, EIF5A2, ATP6V1D, ZNF501, MUC6, PLEKHA3, NUP98, EPHA4, ENSG00000198211, ERI3,
SLC22A15, MBTD1, STAM2, TMEM170B, PPP3CB, ALK, PSD2, PAFAH1B1, NPHP3, OTOGL, PLEKHA2, EXOC5, SDK2, ECI1, PCM1, MED1, SLC5A1, SIK3, GAN, ZFR, PSMC6, NIPAL3, C1orf21, PSMC3, CSMD1,
GALNT16, PLEKHG5, NCK1, DPY19L3, IGSF8, FAM120AOS, TRIM8, NAB1, DNAJB5, NUMBL, PCDHA2, SMIM17, GOSR1, PTGR1, TOP1, PHYHD1, LYPD6B, ETFDH, CD59, WFS1, MSRB2, SNX13, SLC30A1, HK1, ADAMTS9,
WDR11, OPCML, BCOR, ARHGEF37, MAOA, RUSC1, TTN, ATG7, GPER1, AGTRAP, C17orf58, SUZ12, NCKAP1, PHF20, CSNK1D, ATG4A, RCC1L, SPOCK1, SEMA4C, TIMP3, VMP1, ZNF610, NPNT, SUOX, RPS6KA6,
RREB1, PCDHA5, CDC73, ZNF737, CCNYL1, SEMA3D, LUZP1, ATXN7, PITPNB, PCDHGA6, SLC45A4, ITIH5, XK, PRKCA, KIF24, ODC1, MLLT10, HSPA1L, MEIS1, NCAM2, ENSG00000288841, ZNF555, YEATS4, DCXR, SRSF5,
CREB3, FAM193A, HTT, BMPR1B, POU6F2, PCDHGB2, ENSG00000285932, RBM5, TLE4, KDM4C, COX5A, ECT2, GPCPD1, RGS1, CPT1C, CCDC171, TRIM27, SCN1A, ALCAM, MAP7D1, SAMHD1, ARHGAP35, ODR4, ZKSCAN3, EFHC1,
KIF26B, NPEPPS, UVRAG, EPB41L4B, DBT, VHL, COL15A1, COLQ, RNF144B, MMUT, ZFX, ELOVL2, HAS2, SEC22A, KL, SSBP2, ENSG00000283515, TOM1, TRAF3, MRPS15, CRB1, ZBTB8B, OSBPL5, SLC29A1, TCEAL7,
PIK3C2B, PARG, PSMD1, NOP14, ENPP4, PDCD6, CTNND2, CWF19L1, TLL1, PECAM1, ZNF662, LRRC1, KLHL2, MORC2, PSMA3, QSOX2, NT5C3A, SPG21, PCDHGB5, ONECUT3, THOC7, PRSS2, SLITRK6, KLHL41, COQ3,
TTLL7, STRBP, SMAD4, ZC3H7A, SLFN13, SSTR2, USP8, FYRD1, RANBP17, GPR19, CCDC148, ZNF287, GREB1, PREP, ATP9B, DOK5, AFG3L2, APEH, CECR2, CDC42SE1, ZC3H12B, KIAA1755, ZNF32, USP28, PPP1R3D,
ZNF510, LIPE, RBM14, ZDHHC4, ZFP36, CXXC5, PNLIPRP1, SMIM13, ZNF304, KBTBD11, SIRT6, PROX1, ZSCAN30, SMU1, NR1D1, MAGI1, SDSL, PAFAH1B3, ZDBF2, PRSS3, PDK3, RBM47, NSG1, PPAT, VAT1L,
POM121C, RFC5, WWC3, FGF9, COMMD3-BMI1, KHNYN, ADCYAP1, VPS35, BST1, E2F6, POLR2K, BCAS1, ACO2, TAX1BP1, SIRAL2, RUFY1, CABP1, MTOR, ITIH2, FANCI, RPLP1, PTP4A2, DOLK, MYO1B, UBAP2L,
AP3M1, NET1, RUNX1T1, RNF26, CMIP, SORBS2, RUFY2, ZNF620, AUH, KALRN, RAB11B, RPS6KC1, ZBTB33, H4C6, PRKACB, MAST3, NAP1L3, ABCF2-H2BK1, SEMA4G, TANC1, PLBD2, TLR3, ZNF436, CORO7, ZNF471,
ZNF275, GRK5, ACBD5, FAAH, P2RY12, SVEP1, KCNJ2, MDM2, ENSG00000285708, PCDHGA3, EN1, RGMA, TMED8, KCNQ3, ZFAND5, PPP4R1, PACS1, MORF4L1, UNC5D, RHOT1, CADM3, RGL2, FBXL12, ST3GAL5, ANO8,
CYP51A1, FAM111A, NUFIP1, FAM120C, ELOVL7, SPIRE1, RAB3B, CIRBP, ANO4, ENSG00000288550, GSTP1, PCDHGB4, NDUFAF2, WIF1, ST8SIA3, TTC27, PMVK, ALKBH8, PARVA, DENR, MEP1B, TECRL, ARFIP1, ROBO1, ADAM10,
KANK1, KCNA1, PCIF1, EPCAM, EPB41L3, CACNA1E, FAM135A, SRP54, NEB, KYAT1, SAMD9L, SPRING1, MYO5B, CEP85L, CEP15, GRIK3, SAXO6, DPP8, CTSO, ENSG00000284946, ALPL, RBFOX2, SLC44A5, EHHADH, ENSG00000258466,
PCDHGB7, PCCA, HIP1R, SIKE1, PAQR7, LTBP3, SPRYD4, ZNF649, ETV3, ORC5, TBC1D4, ABHD15, STAMBPL1, COL4A6, PRKAR2A, NXT1, FYCO1, PHACTR1, CACNB2, GRM5, ZSWIM6, MYEF2, ZNF200, CPT1A, ZNF226,
VIP, SEC24B, INPP5F, NABP1, TLCD4, DOK6, GLIS3, ZNF441, PRRC2B, TENT5D, SIK2, UQCRH, ARRDC4, SCRN1, NETO2, RNF112, KSR2, EXOC4, EMILIN2, OGFOD1, SCYL3, PPP1R3B, ABHD13, PTPRA, FAM47E-STBD1,
CNKSR2, CHMP1B, THUMPD2, MPLKIP, CARS1, ARSJ, ANXA6, SIL1, SPIN1, HEY2, PAXIP1, TENT2, POU2F2, MYZAP, TRIM3, FAM120A, RAB6D, VPS8, MRPS16, EGR3, MTMR4, ANGEL1, CCDC77, RHOB, KLHL3,
EGLN1, OAS2, TPPP3, PKNOX2, FUBP1, PAM, SPCS3, TIMM10B, NUP58, ZMIZ1, CACNA2D2, ESYT3, GOLGA8H, NRXN3, SMN1, PTPRZ1, AKR7A3, DCUN1D2, PDE2A, KLF7, LIPT1, NT5DC3, HOXD8, CIRSR, A4GALT,
CRTAP, PLS3, ENSG00000283761, MBOAT2, MSANTD3, TARS1, ENSG00000285330, ASB7, EPAS1, ITIH6, ENSG00000283201, CAV1, RNF213, RFFL, ZKSCAN8P1, NAA30, CXCL2, PGAP4, MED12L, IPPK, SMARCB1, PITPNM2, FAM133A, HFE, ENSG00000285641,
ATF2, SNURF, ESYT2, HEATR6, CALHM2, TLCD5, UBAP1, AKAP9, CKMT1B, COPA, ENSG00000243696, UBA6, UNC5A, PURG, MBOAT1, MLH3, AHI1, HERC1, DET1, RNF180, CASK, ABCD4, SV2B, EIF4G1, CETN3,
KHDC1, SLC35B3, IL21R, HOXD1, NDUFB1, NSFL1C, DNAJA3, ENSG00000285635, BTRC, TNS1, SGMS2, PDCD6IP, FAM219A, EDNRB, VPS33B, PSMC2, GPAT3, ALDH16A1, COPRS, FAM168A, KLHL31, WDHD1, MBD2, RASAL1, PPFIA1,
ZHX1, AGO4, GGT7, CDH8, CCN3, CWF19L2, EPG5, DVL3, MSLN, LRRC9, ANKRA2, PTPRT, TEX2, APBA1, SLC31A1, SEMA3B, DAAM2, ELP6, DUS4L-BCAP29, ADAM22, MTFMT, FBXL14, SPAST, ELAVL2, SORT1,
STK16, DNM1L, DMAP1, SCHIP1, DNAJC21, NANS, SEPTIN3, ABCC2, BBS10, GNPNAT1, DRC4, DES, PIGW, GPX1, GNL2, BOC, PDS5B, MAPKAPK2, PEAK1, GAS1, ADCYAP1R1, MLXIP, KCNV1, ZNF536, ELF3,
PODXL, RER1, PASK, DDHD2, UBE2Q2, ZNF8, GRIN2A, ZNF165, PSEN1, NF1, RBPJ, DEMA1, ENSG00000272772, CHRNA5, MAVS, ATP6V0C, AP2M1, MOG, ZNF485, WNK3, ABCB8, OGT, PRMT5, SCAF4, TOX,
ENSG00000267120, AGAP3, OXA1L, INCENP, ENSG00000290263, ALDH6A1, ZNF454, POLR2D, TXNDC17, NDUFA10, PTCD3, B3GNT2, SYS1-DBNDD2, RRAGC, UTP20, PELI1, FDFT1, PEX26, MRPL16, MS4A7, ZNF710, KLHL23, FZD4, PUM2, PRR11,
ATP2B4, ATP6V0A1, CENPO, USP1, LIN7A, SPECC1L-ADORA2A, FOXG1, UTP6, RNASEL, CDC42BPB, SBNO1, PSMD2, OTUB2, LTBR, ZNF880, PLXNA2, RNF223, NUP188, ZNF572, INTS10, FLRT3, SMARCD1, RPUSD2, GTF2E2, SEMA6A,
PARP2, LRPAP1, PDE1A, TASOR, LIMS1, NTSR2, MX2, ENSG00000255508, GEMIN8, NHSL2, DENND4C, BRAP, RBM20, MEX3A, SLC25A1, ITPRID2, MAN1A2, TRIP11, TRAPPC10, DDX1, KCNA3, PIGY, PATL2, ENSG00000258653, SAMD12,
ACYP1, SNRPC, NCOA4, LANCL3, ATAD2, PROS1, ROCK2, ARB2A, PCGF6, NEFH, SOX7, ENSG00000285253, MATCAP2, RUNDC3B, PCDHA6, EIF3M, ARF4, HSPG2, FASTKD5, JOSD1, KMT5A, LOXL3, CXCL11, DOCK5, MAP2K6,
CEMIP, ZFYVE16, CTSA, AC132217.2, PTPRG, NECTIN3, GLI3, WDR44, PLSCR4, AK4, UBE2L3, PCDHGA11, SLC16A14, ZNF334, ALDH3B1, CMTM8, BOP1, ARL1, SLC26A2, ITGBL1, CLVS1, RAB6B, UQCRC2, SETD5, PLCXD3,
BEX2, SHISAL1, CREBL2, SMAD3, NCOA1, NOVA2, GK5, RTTN, ACY1, ACBD3, PABPC4, ENSG00000285942, SHISA9, ZNF154, TENM1, COL3A1, MAEA, RGN, DCAF12, SPATA20, ZNF667, HS6ST3, P3R3URF-PIK3R3, ANOS1, COPG2,
NARS1, METTL2A, INTS14, CSAD, MACIR, OSBPL9, ADAMTSL1, RSRC1, MFSD8, CDV3, ESYT1, GRK4, PIP4K2A, DYNLT1, TAMALIN, NIPSNAP3B, NECTIN4, PUS7L, NAPEPLD, CACNA2D1, PEX19, GATB, KCND2, SEPHS1, FAT4,
CCDC138, KIAA1191, LGALS8, TNFAIP3, TFEB, GDPGP1, RAB29, XPNPEP3, ZNRF1, HIVEP1, FAM149B1, CBR4, HECA, PRSS16, CXCL10, FKBP5, CELSR1, ADIPOR2, PNMA8C, CCDC66, CEP68, NR2C2, SUSD5, CEBPG, VTI1B,
FRMD6, RBM8A, TMEM200C, MCTP1, ZMYM5, TCEA1, KCNC3, RALA, MED23, SMAD1, CLCN3, RASSF1, AFF1, FN3KRP, TMEFF1, ADGRG1, TARBP2, SERGEF, HSPA2, BBS7, MTDH, MYO6, CDKN3, B3GAT2, SLITRK3,
ZNF25, MICU2, TCEA2, ATP5PB, MEIS2, SCOC, BRI3BP, RGS4, ENSG00000288725, SLC7A14, PPP1R12B, LIPA, DIPK2B, MYO5C, EPHA3, ZBED8, TOMM40L, INPP4A, KIFC1, PSMD10, POLR1B, KDM4B, MAPK1, SAA2-SAA4, PCDH18,
GTF2A1, GCOM1, SYNGAP1, EPHA5, ZBTB24, REV3L, RAB7A, ZNF280C, SMC2, CD163, IRF8, ITSN1, EFCAB14, KLHDC3, EID3, BRMS1, TBC1D24, SPTB, DMRT3, SLC25A42, COX10, AGPAT3, SCML2, RAB38, FOXD1,
RBPMS, SLC4A3, KIAA0513, LOC128031832, PTPRE, ERGIC1, NHP2, CNKSR3, NR3C2, DLK2, TBC1D9, PPP1R9A, SRGAP2, PCDHGA9, GLB1, BPNT2, DYRK2, GPR22, PRR5, ALDH9A1, ZNF506, ADGRB3, ZNF354A, KPNA4, ZYG11B,
VPS13D, OBSL1, PPARGC1B, DIPK1A, SIAH2, GABRA2, MAN2B2, SUPT3H, CNTNAP5, CISD2, SF3A3, ETS2, HSPB3, PAPOLG, SNX11, CNTNAP2, SLC27A1, S100A16, PDCL3, ENSG00000259753, PCDHGC3, TXNDC11, TMEM87A, SMIM3, MMS22L,
BLMH, ZNF385B, CRBN, ENSG00000286239, NME6, DDX47, CEP192, FJX1, ASCC3, PTGER4, CRELD1, STK4, ZNF738, ATRN, COPB2, CRYL1, EXOC2, ZFHX4, LRRC8A, PSMD12, RAPGEF4, BRF1, NALCN, FAHD2A, MBD5,
TRPC4AP, MAFG, MARK1, RSPH3, NFATC2, PDZRN3, C1orf226, PI15, QSOX1, DECR1, NCAPG, PCGF3, CNOT11, ZNF382, CMTR1, KDM6A, CCT6A, MARCKSL1, AMBRA1, ZNF34, RFX3, SEC22B, LIMCH1, INA, G2E3,
ADAMTS1, RAP2A, MTMR6, GNAO1, INHBB, RHOBTB1, CCDC134, BIVM, SELENON, SLC30A4, ZFP91, JADE3, RPUSD4, EDIL3, ST13, SPON1, ERMN, CCDC191, CFAP47, RELN, LRR1, ZNF326, PRICKLE1, ZNF845, ZNF558,
TAF13, COL6A3, RNF40, SATB2, SENP6, RB1, ABCA5, HSD17B7, MLLT3, ZFP1, USP19, RALYL, RBL1, CCSER2, ZFAND4, REEP1, SSBP1, NAP1L5, DTNA, SAR1A, RAB3GAP2, EIF2S1, SLC17A6, TMT1B, EDEM3,
SCYL2, PHC2, NEMF, ZNF680, PLOD2, ACTB, ENSG00000266086, ENSG00000267179, DTX3, GPR75, PRDM4, FECH, CSMD3, GPR63, LAPTM4B, CYP20A1, TMEM150C, SLC6A1, IFT38, AKT2, ZNF189, NWD2, GLYCTK, NRXN1, ARL10,
PLEKHG3, ALB, TRIM35, ENSG00000288684, BTN3A3, WRNIP1, RPS29, NSDHL, CLTB, ZNF527, SEH1L, EFNA1, MAGI3, ATN1, KCNJ3, GTF3C4, PLEKHM3, ENSG00000260342, PLA2G6, APAF1, EML5, CERT1, VASN, SLC2A12, ENSG00000203546,
LAS1L, CHPT1, NCAM1, ZNF75A, ATP2A1, PEX2, RNFT2, HIBADH, ZNRF3, ARHGEF11, HEATR5B, CASTOR1, SKIL, SUN1, CAT, TEAD1, CREM, LRCH1, CACNB4, NELFCD, ABI1, PRP4K, HEATR5A, CYP26B1, FHIP1A,
SETMAR, KLHL1, ANKRD46, METTL25, CELF4, EPB41L2, ORMDL2, DIAPH3, USP34, DPH1, TSPAN7, AKIP1, EDC4, LRP1, DYSF, KLHL8, ITFG1, GYS1, CAMK1D, GCLM, RBM34, TRIM45, XYLB, SNAP91, SESTD1,
UTP25, TBC1D20, PTGR3, FBXO3, CWC25, IQGAP2, CEACAM6, GGA2, NPTXR, ENSG00000285839, ZNF888, TAFA2, ANKH, SETD3, PER2, CNOT7, SYNJ1, TMEM167A, UBE2L6, ENO2, PNPLA2, IRF6, GOLGA7, CHST11, ISOC1,
NT5C2, NR4A3, SLC17A5, ENOX2, NTRK2, STXBP5L, SERP2, CADM2, GARRE1, CLSTN3, MNAT1, AXL, TTC3, ECHDC1, PRRG1, DRP2, WNT2, CARF, UPF3A, KIAA0319L, LCA5, SLC32A1, SLC25A14, TRIP13, PFKFB2,
GHR, TGDS, ARRB1, IER5L, COMT, AASDHPPT, CHL1, WWOX, PRPF39, MAP1LC3B, EPB41L5, BCL6, ENSG00000267618, PHKB, CDK5RAP3, NBEA, TOX4, ENSG00000255339, NPHP3-ACAD11, CROT, SNCA, NFIC, USP54, TMEM178B, RFLNB,
AGL, CA2, SWT1, ZNF284, VSTM2A, XIRP2, MCC, ENSG00000285943, ITGA7, MAGI2, CCSER1, SLC12A2, CNOT8, USP20, PRR14L, ACACB, TPP1, UBFD1, NKAIN2, PFKM, MAOB, APEX1, PTK2, KDM3A, MICAL2,
NEGR1, SLC2A4RG, TRIM71, GNAI1, CREG2, ABHD16A, DLL4, HECW1, ENSG00000271741, GMPR2, NR2F2, RGS19, SYNPR, ZNF813, POLK, ANO3, LAMB2, COPG1, QTMAN, MAML2, GABPA, UBE4A, AGGF1, WDR70, TMEM168,
RPA2, ZNF256, CNTNAP4, YPEL2, PAX9, ZMYM6, LUC7L3, IFT22, LMO2, AMER1, ENSG00000291239, EIF2S3B, FBRSL1, LMTK2, FBXO46, UBA5, INTU, TRMT5, CEBPZ, PCDH20, MYD88, SLC16A1, ZSCAN20, MID2, GFM2,
STC1, ME2, DVL2, C11orf24, PRXL2B, METRNL, RRM2B, NDRG3, CIT, SLC12A7, SMARCA5, MYO1D, POGLUT3, FBLN1, PUS3, UHRF2, SHLD1, ZNF132, UGGT1, BMPR1A, FRYL, ECH1, ATP2B3, ZNF682, DCAF4,
RLIG1, MAGEL2, GTPBP4, ENTREP1, EZH1, FCHSD1, ZNF722, PCDHB4, SLC25A16, FABP7, CACNG8, ATP1A2, MORF4L2, ZBTB10

Targets supported by HITS-CLIP, Luciferase Reporter Assay (4):
GRIA2, RNF2, NLK, KAT2B

Targets supported by HITS-CLIP, Luciferase Reporter Assay, PAR-CLIP (2):
- GATA6 (GATA binding protein 6)
- RAP1B (RAP1B, member of RAS oncogene family)

Targets supported by HITS-CLIP, Luciferase Reporter Assay, PAR-CLIP, Western Blot (1):
- SIRT1 (sirtuin 1)

Targets supported by HITS-CLIP, Luciferase Reporter Assay, PAR-CLIP, Western Blot, qPCR (2):
BCL2 MCL1

Targets supported by HITS-CLIP, Luciferase Reporter Assay, Western Blot, qPCR (1):
XIAP

Targets supported by HITS-CLIP, PAR-CLIP (1568):
ABCA2 ABCC3 ABCF2 ABL1 ABLIM3 ABRACL ACACA ACAP2 ACBD6 ACSL3 ACSL4 ACTR2 ACVR1 ACVR1C ACVR2A ACVR2B ADAM11 ADAM17 ADAM32 ADAR ADCY9 ADGRB1 ADGRG2 ADGRL1 ADK
ADNP ADO AFDN AFTPH AGAP1 AGK AGO2 AGO3 AHCY AHNAK AHNAK2 AK3 AKAP11 AKAP12 AKIRIN2 ALDH3A2 ALG2 ALG3 AMD1 ANKFY1 ANKIB1 ANKRD10 ANKRD12 ANKRD13A ANKRD17
ANKRD33B ANKRD44 ANKRD50 ANO6 ANP32A ANXA11 AP1G1 AP2A1 AP2B1 AP3D1 APLP2 APP APPBP2 AQR ARF1 ARF3 ARF6 ARHGAP11A ARHGAP18 ARHGAP5 ARHGEF12 ARHGEF17 ARHGEF3 ARHGEF7 ARID1A
ARID1B ARID2 ARID4B ARID5B ARIH1 ARIH2 ARK2N ARL2BP ARL5A ARL5B ARL6IP6 ARL8B ARPC3 ARRB2 ASAH1 ASAP1 ASH1L ASNS ASPH ASPHD1 ATF4 ATF7IP ATG13 ATG2B ATG3
ATG4D ATG9A ATM ATOSA ATP11C ATP1A1 ATP1B1 ATP2A2 ATP2C1 ATP5F1A ATP5F1B ATP5IF1 ATP5PD ATP6V1E1 ATP8A1 ATR ATRX ATXN1 ATXN3 ATXN7L3B AUP1 AVL9 B4GALT5 BACE2 BACH2
BAG4 BCAM BCL2L2 BCL9 BCL9L BCLAF1 BICD2 BLOC1S4 BLOC1S6 BLTP2 BMI1 BNC2 BOD1L1 BPNT1 BRCA1 BRCA2 BRD1 BRD10 BRD3 BRD4 BRMS1L BRWD1 BSDC1 BSN BTBD10
BTBD3 BTBD9 BTG2 BTG3 BUB3 BZW1 C18orf54 C19orf12 C2CD5 C5orf22 C6orf62 CAB39 CACUL1 CACYBP CAD CALCRL CALHM5 CALM1 CALM2 CALM3 CALR CALU CAMK4 CAMSAP1 CAMTA2
CANX CAP1 CAPRIN2 CAPS2 CAPZA1 CASP2 CASP7 CBFA2T2 CBX3 CBX4 CCAR2 CCDC117 CCDC126 CCDC47 CCDC88A CCNB1 CCNC CCNF CCNG1 CCNI CCNJ CCNL1 CCNQ CCNT1 CCT5
CCT7 CD2AP CD4 CD46 CD48 CDC20 CDC27 CDC42 CDC50A CDCP1 CDIPT CDK17 CDK2 CDK5RAP1 CDK6 CDKN2AIP CDS2 CDYL CELF1 CELSR2 CENPF CEP120 CEP350 CEP97 CERCAM
CFAP20 CGGBP1 CHAF1A CHD1 CHD2 CHD3 CHD4 CHD7 CHD9 CHERP CHMP2B CHMP3 CHMP7 CHORDC1 CHP1 CHST3 CHUK CIAO1 CILK1 CISH CKAP2 CLASP1 CLINT1 CLIP1 CLN8
CLPX CLSTN1 CLTC CLUH CMAS CMTR2 CMYA5 CNBP CNIH1 CNOT2 CNOT6 COASY COL12A1 COL6A1 COLGALT1 COPB1 COQ10B COQ8A COX11 COX7C COX8A CPD CPEB4 CPNE1 CPOX
CREB1 CREBBP CREBRF CRLF3 CSDE1 CSF1 CSNK1A1 CSNK1G1 CSNK1G3 CSNK2A2 CTCF CTDP1 CTDSP2 CTDSPL CTDSPL2 CTNND1 CTSH CTTNBP2NL CUL1 CUL5 CUL7 CUX1 CXCL5 CXorf38 CYP4X1
CYRIB DAD1 DBF4 DCBLD2 DCLK1 DCP1A DCPH1 DDA1 DDHD1 DDI2 DDX18 DDX24 DDX39A DDX39B DDX3X DDX3Y DDX42 DDX5 DDX6 DEK DENND1A DENND1B DENND5A DERL1 DGCR2
DGCR8 DGKE DGKH DHX15 DHX33 DHX40 DIAPH1 DICER1 DIRAS3 DIS3 DIXDC1 DLG5 DMXL2 DNAH11 DNAJA1 DNAJA2 DNAJB1 DNAJC13 DNAJC3 DNAJC7 DNM2 DNMT1 DNMT3A DNTTIP2 DOCK3
DORIP1 DPP3 DPP9 DPY19L1 DSEL DSG2 DSP DST DSTN DSTYK DUSP4 DUSP5 DYNC1H1 DYNC1LI2 DYNLL2 DYNLRB1 E2F5 E2F7 EAF1 EAPP EHD1 EID1 EIF1 EIF2S3 EIF3B
EIF3D EIF3E EIF3F EIF3I EIF4A2 EIF4G2 EIF5 EIF5AL1 ELAVL1 ELOVL5 ELP4 EMC1 EMC2 EMG1 EML4 ENAH ENDOD1 ENO1 ENSG00000111780 ENSG00000250644 ENSG00000260272 ENSG00000282988 ENSG00000285404 ENTPD1 ENTPD4
ENTPD6 ENY2 EPB41 EPB41L4A EPC2 EPDR1 EPHA2 EPHB4 EPRS1 EPS8 ERC1 EREG ERF ERGIC3 ERLEC1 ERLIN1 ERO1A ESRP2 ETF1 ETNK1 ETS1 EXO1 EXOC6 EXT2 EXTL2
EYA3 F3 FAF2 FAM107B FAM168B FAM171A1 FARP2 FASN FASTKD1 FAT1 FBL FBN1 FBXL17 FBXO11 FBXO33 FBXO34 FBXO5 FBXW2 FEM1B FERMT1 FGD4 FHIP1B FHL2 FHOD1 FIGNL1
FKBP1C FLNA FLNB FLNC FLOT2 FLT1 FMR1 FNBP4 FNDC3B FNIP1 FNIP2 FOXK1 FOXK2 FOXM1 FOXN2 FOXP1 FOXRED2 FSD1L FTO FUCA1 FURIN G3BP1 G3BP2 GABRG1 GABRG2
GALNT2 GANAB GAPVD1 GARS1 GATA2 GATAD2B GATC GBA2 GBP3 GDI1 GGNBP2 GHITM GIT1 GLCCI1 GLE1 GLRX2 GLYR1 GNB1 GNS GOLGA1 GOLGA4 GOLGB1 GORASP2 GOT1 GOT2
GPAT4 GPATCH2L GPATCH4 GPD1L GPD2 GPRC5B GPRIN3 GPS2 GPX4 GRAMD1B GRB2 GREB1L GRK3 GRPEL2 GSDMD GSKIP GTF3C2 GTSE1 GUCD1 H2AZ2 H4C14 H4C15 H4C2 H4C5 H4C8
HACL1 HADHB HBP1 HDAC9 HDIP1 HDLBP HEG1 HELB HELLS HELZ2 HERC2 HERPUD1 HEXIM1 HIC2 HIGD2A HINT3 HIPK1 HIPK2 HIPK3 HIVEP3 HLA-C HLA-E HMBOX1 HMBS HMG20B
HMGB2 HMGB3 HMGXB4 HNRNPA1 HNRNPC HNRNPF HNRNPH2 HNRNPR HNRNPUL1 HOXA11 HOXC8 HPF1 HSD17B12 HSDL2 HSP90AB1 HSP90B1 HSPA12A HSPA4 HSPA4L HSPB1 HSPH1 HUS1 HUWE1 HYCC2 IARS1
IARS2 IDH1 IFFO2 IFRD1 IGF1R IGF2BP3 IGF2R IGFBP4 IL15RA IL1A ILDR2 ILF3 INO80 INSIG2 INSR INTS13 IPO5 IQSEC2 IRF2BPL IRS1 IRS2 ISCA2 ITGA2 ITGB5 ITPR1
ITPR3 IVNS1ABP JADE1 JADE2 JAG1 JARID2 JMY JPH1 JUP KANSL3 KARS1 KAT6A KAT6B KATNBL1 KBTBD2 KBTBD6 KBTBD7 KCMF1 KCNH1 KCNH3 KCNQ2 KCTD12 KCTD16 KCTD3 KDM2A
KDM5A KDM5B KDSR KEAP1 KIAA1217 KIAA1671 KIF1C KIF21A KIF2C KIF3B KIF3C KIRREL1 KITLG KLF6 KLHDC10 KLHL11 KLHL15 KLHL42 KMT2A KMT2D KMT5B KNL1 KPNA1 KRAS KRIT1
KRT7 KRT80 KRTCAP2 KTN1 L1CAM LAMB1 LARP1 LARP4 LARS1 LASP1 LATS1 LBR LCLAT1 LCOR LCORL LDHB LDLR LETM1 LGALSL LIFR LIN7C LLPH LMNB1 LNPEP LNX2
LOC128125822 LPP LRIG2 LRPPRC LRRC57 LRRC58 LRRC8D LSG1 LSM11 LSS LTAP1 LTBP4 LTN1 LTV1 LUC7L LUC7L2 LYPLA2 MACROH2A1 MAF1 MAFB MAFK MAGED2 MALT1 MAP1B MAP2K7
MAP3K10 MAP3K2 MAP3K4 MAP3K5 MAP4 MAP4K4 MAP4K5 MAP7D2 MAPK13 MAPK1IP1L MAPK6 MARCHF6 MARCKS MARK2 MARK3 MBD6 MBNL1 MBTPS1 MCMBP MCUR1 MDC1 MDH1 MDH2 MED12 MED13
MED25 MED6 MED8 MEF2A MEGF9 MET METAP1 METAP2 METTL2B MFHAS1 MFN2 MGA MGAT5 MIDEAS MIEF1 MIER1 MIER3 MIGA1 MIGA2 MIMS1 MINK1 MIOS MITF MKI67 MKLN1
MKRN1 MNT MOB1A MOGS MPDZ MPHOSPH8 MPRIP MRM2 MRPL10 MRPL39 MRPL42 MRPS18B MRPS34 MSANTD4 MSH6 MSI1 MSI2 MSL2 MTCL2 MTF2 MTHFD1 MTHFD1L MTMR12 MTMR9 MTPN
MTREX MTUS1 MTX3 MYBBP1A MYC MYNN MYO10 MYO9B MYOF N4BP2 NAA50 NACC1 NACC2 NAGA NANP NAP1L1 NAPB NASP NCAPD2 NCAPD3 NCAPG2 NCBP2 NCKIPSD NCOA2 NCOA3
NCOA5 NDEL1 NDRG1 NDUFA7 NDUFAB1 NDUFS4 NEDD4L NEK7 NELFB NELL2 NEMP1 NEURL1B NFATC2IP NFIB NFIX NFKB1 NFXL1 NFYA NFYB NHLRC2 NHLRC3 NIF3L1 NIN NIPA1 NIPBL
NISCH NLGN2 NMT1 NOAZFP NOM1 NOP56 NOTCH1 NOTCH2 NPC1 NPM1 NPTN NQO1 NR1D2 NR2C1 NR3C1 NR6A1 NRAS NRBP1 NRP1 NSD1 NSD2 NSF NSUN2 NUDCD2 NUDT12
NUDT19 NUDT21 NUDT3 NUDT5 NUFIP2 NUP153 NUP50 NUP88 OAF OAZ2 ODF2 ORC6 ORMDL1 OSBPL2 OSBPL3 OSTC OSTM1 OTUD1 OTUD7B P3H1 PAF1 PAFAH1B2 PAICS PAK2 PAN3
PANK2 PAPSS1 PARVB PATL1 PCBP2 PCDHA9 PCDHGA12 PCNP PCNX4 PDCD11 PDCD4 PDE7A PDIA5 PDIA6 PDK2 PDPK1 PDPR PDXK PEBP1 PEDS1-UBE2V1 PEF1 PEX13 PGAP6 PGGT1B PHACTR4
PHAF1 PHB1 PHC3 PHF12 PHF14 PHF20L1 PHF3 PHF8 PHGDH PI4KB PIAS3 PIEZO1 PIK3R1 PIK3R3 PIK3R6 PJA2 PKN2 PLAA PLEC PLEKHA1 PLEKHB2 PLIN4 PLOD3 PLXNB2 PNMA1
PNN PNRC2 POC1B-GALNT4 POFUT1 POGZ POLD2 POLE POLR1A POLR1F POLR2B POLR3C POLR3D POLR3K POPDC1 POU2F1 PPA1 PPARD PPM1D PPM1G PPP1CB PPP1R15A PPP1R15B PPP1R9B PPP2CA PPP2CB
PPP2R1A PPP2R1B PPP2R2A PPP3R1 PPP4R2 PPP4R3A PPP6C PPT1 PRAG1 PRDM15 PRDX3 PRDX5 PRKAG2 PRKCD PRKCE PRKCSH PRKD3 PRKDC PRKRA PRLR PRMT1 PRMT2IP PROSER1 PRPF38B PRPF8
PRRC2C PRTG PSAP PSD3 PSMA4 PSMB3 PSMD14 PSMD3 PSMD6 PTAR1 PTBP1 PTEN PTGDS PTGES2 PTGFRN PTPMT1 PTPN14 PTPN23 PTPRF PTPRK PVR PYGO1 QARS1 QRICH1 QSER1
RAB10 RAB1A RAB1B RAB22A RAB23 RAB30 RAB4A RAB5A RAB6A RABEP1 RACGAP1 RACK1 RAD21 RAD23B RAD50 RALBP1 RALGAPA2 RALGPS2 RANBP9 RANGAP1 RAPGEF6 RB1CC1 RBAK RBBP4 RBBP7
RBM12 RBM12B RBM22 RBM25 RBM26 RBM27 RBM39 RBMS1 RBX1 RC3H1 RCN2 RCOR1 REEP4 REL RELCH REPIN1 RERE RESF1 REXO1 RFC1 RFC2 RGS16 RHBDD1 RHOBTB2 RIC8A
RIF1 RIMBP2 RIMOC1 RIMS3 RIN2 RIOK3 RIPK1 RITA1 RLF RMND5A RNASEH1 RNASEH2B RNF10 RNF103 RNF141 RNF145 RNF146 RNF19A RNF34 RNF44 RNF5 RNF8 RO60 RORA RORB
RPL13A RPL22L1 RPL32 RPL5 RPLP0 RPN1 RPP25L RPS14 RPS15A RPS27A RPS5 RPS6KA3 RPS6KA4 RPS6KB1 RPTOR RRM1 RRP1B RSBN1L RTCB RUBCN RUVBL2 RYBP SACM1L SAE1 SAMD1
SAMD4A SAMD8 SAMD9 SAMTOR SAP30 SARS1 SART3 SCAF11 SCAF8 SCAMP2 SCARB2 SCD SCML1 SDC3 SEC16A SEC23B SEC24C SELENOK SELENOT SEMA6D SEMA7A SEPTIN2 SERINC1 SERPINE1 SESN1

microRNA: hsa-miR-181b-5p
